microRNA set: ETV1
Species: Homo sapiens
Database: miEAA, TransmiR Transcription factors precursor

microRNAs (117):
- hsa-let-7a-3
- hsa-let-7b
- hsa-mir-101-1
- hsa-mir-10396a
- hsa-mir-103a-1
- hsa-mir-106b
- hsa-mir-1180
- hsa-mir-12122
- hsa-mir-12129
- hsa-mir-12132
- hsa-mir-1225
- hsa-mir-1268b
- hsa-mir-1277
- hsa-mir-1281
- hsa-mir-1296
- hsa-mir-1302-10
- hsa-mir-1302-11
- hsa-mir-1302-2
- hsa-mir-1302-3
- hsa-mir-139
- hsa-mir-141
- hsa-mir-153-1
- hsa-mir-1538
- hsa-mir-1539
- hsa-mir-1976
- hsa-mir-200c
- hsa-mir-25
- hsa-mir-28
- hsa-mir-29b-2
- hsa-mir-29c
- hsa-mir-3064
- hsa-mir-3116-1
- hsa-mir-3128
- hsa-mir-3153
- hsa-mir-3157
- hsa-mir-3159
- hsa-mir-3175
- hsa-mir-3177
- hsa-mir-3180-5
- hsa-mir-33b
- hsa-mir-3609
- hsa-mir-3613
- hsa-mir-3619
- hsa-mir-3621
- hsa-mir-3648-2
- hsa-mir-3666
- hsa-mir-3671
- hsa-mir-3940
- hsa-mir-4289
- hsa-mir-4295
- hsa-mir-4444-1
- hsa-mir-4467
- hsa-mir-4508
- hsa-mir-4515
- hsa-mir-4519
- hsa-mir-4530
- hsa-mir-4638
- hsa-mir-4644
- hsa-mir-4648
- hsa-mir-4657
- hsa-mir-4660
- hsa-mir-4678
- hsa-mir-4706
- hsa-mir-4726
- hsa-mir-4730
- hsa-mir-4733
- hsa-mir-4734
- hsa-mir-4755
- hsa-mir-4761
- hsa-mir-4763
- hsa-mir-4777
- hsa-mir-4999
- hsa-mir-5047
- hsa-mir-5089
- hsa-mir-5090
- hsa-mir-5091
- hsa-mir-5191
- hsa-mir-550a-2
- hsa-mir-5690
- hsa-mir-5697
- hsa-mir-5787
- hsa-mir-585
- hsa-mir-637
- hsa-mir-640
- hsa-mir-6505
- hsa-mir-6511b-1
- hsa-mir-6514
- hsa-mir-6516
- hsa-mir-671
- hsa-mir-6719
- hsa-mir-6726
- hsa-mir-6730
- hsa-mir-6741
- hsa-mir-6742
- hsa-mir-6773
- hsa-mir-6777
- hsa-mir-6787
- hsa-mir-6797
- hsa-mir-6802
- hsa-mir-6803
- hsa-mir-6804
- hsa-mir-6829
- hsa-mir-6837
- hsa-mir-6844
- hsa-mir-6847
- hsa-mir-6859-1
- hsa-mir-6859-3
- hsa-mir-6869
- hsa-mir-6874
- hsa-mir-6878
- hsa-mir-7-3
- hsa-mir-762
- hsa-mir-7853
- hsa-mir-8057
- hsa-mir-8059
- hsa-mir-93
- hsa-mir-9898
